# EIF1AX

Organism: Homo sapiens
Source: miEAA, miRTarBase mature

microRNAs (114):
- hsa-miR-4699-5p
- hsa-miR-206
- hsa-miR-1205
- hsa-miR-4789-3p
- hsa-miR-466
- hsa-miR-613
- hsa-miR-888-5p
- hsa-miR-548aj-3p
- hsa-miR-1224-5p
- hsa-miR-1243
- hsa-miR-4496
- hsa-miR-17-3p
- hsa-miR-6859-5p
- hsa-miR-152-5p
- hsa-miR-3941
- hsa-miR-3654
- hsa-miR-3065-5p
- hsa-miR-4495
- hsa-miR-570-3p
- hsa-miR-1303
- hsa-miR-129-5p
- hsa-miR-616-5p
- hsa-miR-1184
- hsa-miR-548ae-3p
- hsa-miR-107
- hsa-miR-548e-5p
- hsa-miR-424-5p
- hsa-miR-4659b-3p
- hsa-miR-5007-3p
- hsa-miR-4536-5p
- hsa-miR-4726-3p
- hsa-miR-21-5p
- hsa-miR-5700
- hsa-miR-548o-3p
- hsa-miR-15b-5p
- hsa-miR-568
- hsa-miR-4672
- hsa-miR-505-3p
- hsa-miR-345-5p
- hsa-miR-548j-3p
- hsa-miR-382-5p
- hsa-miR-488-3p
- hsa-miR-1323
- hsa-miR-1253
- hsa-miR-5004-5p
- hsa-miR-3978
- hsa-miR-497-5p
- hsa-miR-7159-5p
- hsa-miR-548ah-3p
- hsa-miR-6875-3p
- hsa-miR-497-3p
- hsa-miR-6866-5p
- hsa-miR-411-5p
- hsa-miR-18a-3p
- hsa-miR-653-5p
- hsa-miR-548as-3p
- hsa-miR-7849-3p
- hsa-miR-195-5p
- hsa-miR-6885-3p
- hsa-miR-6787-3p
- hsa-miR-26b-5p
- hsa-miR-3125
- hsa-miR-3925-5p
- hsa-miR-877-5p
- hsa-miR-6853-3p
- hsa-miR-3123
- hsa-miR-1250-3p
- hsa-miR-103a-3p
- hsa-miR-548am-3p
- hsa-miR-4426
- hsa-miR-371b-5p
- hsa-miR-8063
- hsa-miR-3152-3p
- hsa-miR-4666a-5p
- hsa-miR-4643
- hsa-miR-3908
- hsa-miR-4659a-3p
- hsa-miR-6505-3p
- hsa-miR-5579-3p
- hsa-miR-376a-2-5p
- hsa-miR-4766-5p
- hsa-miR-1206
- hsa-miR-3916
- hsa-miR-562
- hsa-miR-5093
- hsa-miR-544a
- hsa-miR-2054
- hsa-miR-4662b
- hsa-miR-1-3p
- hsa-miR-548x-3p
- hsa-miR-5011-3p
- hsa-miR-4795-5p
- hsa-miR-8065
- hsa-miR-3158-5p
- hsa-miR-6076
- hsa-miR-4698
- hsa-miR-1279
- hsa-miR-580-5p
- hsa-miR-6797-3p
- hsa-miR-6838-5p
- hsa-miR-4647
- hsa-miR-373-5p
- hsa-miR-590-5p
- hsa-miR-4778-5p
- hsa-miR-548aq-3p
- hsa-miR-16-5p
- hsa-miR-6124
- hsa-miR-3129-3p
- hsa-miR-617
- hsa-miR-550b-3p
- hsa-miR-15a-5p
- hsa-miR-5583-5p
- hsa-miR-4751
- hsa-miR-7850-5p
